# rno-miR-146b-5p

Organism: Rattus norvegicus
Source: miRDB v6.0
Method: targets predicted by MirTarget, scored from 50 to 100; a score above 80 is most likely real

Predicted targets, score 80 to 90 (24):
Btg2 Vasn Tnrc6b Hormad1 Zfp512b Slc38a5 Sema3g Tmem120b C1h9orf40 Poldip3 Slc25a14 Atxn10 Polr2g Paqr5 Hic2 Vcan Bcorl1 Phc3 Elavl1 Gria3 Cep20 Pla2r1 C3ar1 Srp54a

Predicted targets, score 90 to 100 (14):
Rida, Hnrnpd, Popdc2, Rbm18, Eif4g2, Nova1, Slc10a3, Tlcd4, Traf6, Irak1, Fbxw2, Kctd9, Lactb2, Plscr4
